selenocysteine insertion sequence binding
Macaca mulatta, Gene Ontology annotations

Binding to a selenocysteine insertion sequence (SECIS), a regulatory sequence within mRNA which directs incorporation of a selenocysteine at a stop codon (UGA) during translation.

Identifier: GO:0035368
Synonyms: SECIS binding
Parent terms: is a mRNA binding
Aspect: molecular function
Evidence codes: IBA biological aspect of ancestor; IEA electronic annotation

Genes annotated directly (3):
- EEFSEC (eukaryotic elongation factor, selenocysteine-tRNA specific): enables, IEA
- SECISBP2 (SECIS binding protein 2): enables, IEA; IBA
- SECISBP2L (SECIS binding protein 2 like): enables, IEA
